PRMT1 (Homo sapiens): relations recorded in curated interaction databases (part 2 of 2)

PRMT1 interacts with MIR19B2 (BioGRID) [PMID 28431233]; MIR200A (BioGRID) [PMID 28431233]; MIR200B (BioGRID) [PMID 28431233]; MIR206 (BioGRID) [PMID 28431233]; MIR20A (BioGRID) [PMID 28431233]; MIR20B (BioGRID) [PMID 28431233]; MIR221 (BioGRID) [PMID 28431233]; MIR222 (BioGRID) [PMID 28431233]; MIR25 (BioGRID) [PMID 28431233]; MIR29A (BioGRID) [PMID 28431233]; MIR29B1 (BioGRID) [PMID 28431233]; MIR29B2 (BioGRID) [PMID 28431233]; MIR29C (BioGRID) [PMID 28431233]; MIR34A (BioGRID) [PMID 28431233]; MIR34C (BioGRID) [PMID 28431233]; MIR363 (BioGRID) [PMID 28431233]; MIR451A (BioGRID) [PMID 28431233]; MIR7-3 (BioGRID) [PMID 28431233]; MIR9-1 (BioGRID) [PMID 28431233]; MIR9-2 (BioGRID) [PMID 28431233]; MIR9-3 (BioGRID) [PMID 28431233]; MIR92A1 (BioGRID) [PMID 28431233]; MIR92A2 (BioGRID) [PMID 28431233]; MIRLET7A1 (BioGRID) [PMID 28431233]; MIRLET7A2 (BioGRID) [PMID 28431233].
PRMT1 interacts with MIRLET7A3 (BioGRID) [PMID 28431233]; MIRLET7D (BioGRID) [PMID 28431233]; MIRLET7E (BioGRID) [PMID 28431233]; MIRLET7F1 (BioGRID) [PMID 28431233]; MIRLET7F2 (BioGRID) [PMID 28431233]; MLST8 (IntAct/BioGRID) [PMID 23455924]; MOV10 (BioGRID) [PMID 22658674, 29395067, 34728620]; MRE11 (BioGRID) [PMID 18285453, 34728620]; MRM3 (BioGRID) [PMID 34728620]; MRPL19 (BioGRID) [PMID 34728620]; MRPL3 (BioGRID) [PMID 34728620]; MRPS26 (BioGRID) [PMID 34728620]; MTDH (BioGRID) [PMID 34728620]; MTHFD1 (BioGRID) [PMID 34728620]; MTHFD1L (BioGRID) [PMID 34728620]; MTMR14 (BioGRID) [PMID 28675297, 34728620]; MTREX (BioGRID) [PMID 34728620]; MYBBP1A (BioGRID) [PMID 34728620]; MYC (BioGRID) [PMID 29467282, 36424410]; MYCN (BioGRID) [PMID 27571165]; MYH10 (BioGRID) [PMID 34728620]; MYH9 (BioGRID) [PMID 34728620, 35831314]; MYO1C (BioGRID) [PMID 34728620]; N4BP2 (BioGRID) [PMID 34728620]; NAA40 (BioGRID) [PMID 33916271].
PRMT1 interacts with NACA (BioGRID) [PMID 34728620]; NAPA (IntAct) [PMID 28877994]; NAPG (IntAct) [PMID 28877994]; NASP (BioGRID) [PMID 35831314]; NAT10 (BioGRID) [PMID 34728620]; NBN (BioGRID) [PMID 30179224]; NCAPD2 (BioGRID) [PMID 35831314]; NCAPG (BioGRID) [PMID 35831314]; NCAPH (BioGRID) [PMID 35271311, 35831314]; NCL (BioGRID) [PMID 22863883, 34728620]; NCOA1 (BioGRID/HPRD) [PMID 11050077]; NCOA2 (BioGRID/HPRD) [PMID 11050077]; NCOA3 (BioGRID/HPRD) [PMID 11050077]; NDN (IntAct/BioGRID) [PMID 32529326]; NEFL (BioGRID) [PMID 34728620]; NEFM (BioGRID) [PMID 34728620]; NEK2 (BioGRID) [PMID 29863498]; NEK9 (BioGRID) [PMID 34728620]; NFX1 (BioGRID) [PMID 31059266]; NKRF (BioGRID) [PMID 34728620]; NOL4 (IntAct/HPRD) [PMID 16169070]; NONO (BioGRID) [PMID 34728620]; NOP2 (BioGRID) [PMID 34728620]; NOP53 (BioGRID) [PMID 22939629]; NPM1 (BioGRID) [PMID 34728620].
PRMT1 interacts with NR1H4 (BioGRID) [PMID 15911693]; NR1I2 (BioGRID) [PMID 19144646]; NR2C2 (BioGRID) [PMID 30463901]; NR4A1 (IntAct) [PMID 19095693]; NRBP2 (IntAct/BioGRID) [PMID 32707033]; NRIP1 (IntAct/BioGRID/HPRD) [PMID 17053781]; NSUN2 (BioGRID) [PMID 34728620]; NSUN5 (BioGRID) [PMID 26344197]; NTAQ1 (IntAct/BioGRID) [PMID 25416956]; NTRK1 (BioGRID) [PMID 25921289]; NUDC (BioGRID) [PMID 34728620]; NUFIP2 (BioGRID) [PMID 34728620]; NXF1 (BioGRID) [PMID 22658674, 29395067]; OAT (BioGRID) [PMID 34728620]; OBI1 (BioGRID) [PMID 34728620]; OBSL1 (BioGRID) [PMID 24711643]; ODR4 (BioGRID) [PMID 34728620]; OFCC1 (IntAct/BioGRID) [PMID 23455924]; OGT (BioGRID) [PMID 34728620]; OTUD4 (BioGRID) [PMID 34728620]; P4HB (BioGRID) [PMID 34728620]; PA2G4 (BioGRID) [PMID 34728620]; PABPC1 (BioGRID) [PMID 29395067, 34728620]; PABPC4 (BioGRID) [PMID 34728620]; PABPN1 (BioGRID) [PMID 34728620].
PRMT1 interacts with PAICS (BioGRID) [PMID 34728620]; PARP1 (BioGRID) [PMID 18280497, 34728620]; PAXBP1 (BioGRID) [PMID 34728620]; PCBP1 (BioGRID) [PMID 34728620]; PCBP2 (BioGRID) [PMID 34728620]; PCMT1 (BioGRID) [PMID 34728620]; PCNA (BioGRID) [PMID 34728620]; PCNP (BioGRID) [PMID 34728620]; PDAP1 (BioGRID) [PMID 35271311]; PDCD4 (BioGRID) [PMID 34728620]; PDHB (BioGRID) [PMID 34728620]; PDHX (BioGRID) [PMID 34728620]; PDIA3 (BioGRID) [PMID 34728620]; PDIA4 (BioGRID) [PMID 35831314]; PDIA6 (BioGRID) [PMID 34728620]; PDS5B (BioGRID) [PMID 31010829]; PDZD8 (BioGRID) [PMID 35271311]; PFKFB2 (BioGRID) [PMID 34728620]; PFKFB3 (BioGRID) [PMID 34728620]; PGAM5 (BioGRID) [PMID 34728620]; PGD (BioGRID) [PMID 34728620]; PGK1 (BioGRID) [PMID 34728620]; PHB1 (BioGRID) [PMID 27025967, 34728620]; PHGDH (IntAct/BioGRID) [PMID 28877994, 34728620]; PHKB (BioGRID) [PMID 34728620].
PRMT1 interacts with PIH1D1 (BioGRID) [PMID 28515276]; PITHD1 (BioGRID) [PMID 34728620]; PKM (BioGRID) [PMID 34728620]; PKP1 (BioGRID) [PMID 34728620]; PKP2 (BioGRID) [PMID 33742119]; PLEC (BioGRID) [PMID 34728620]; PLEKHA4 (BioGRID) [PMID 31091453]; PLEKHA7 (IntAct) [PMID 28877994]; PLPBP (BioGRID) [PMID 34728620]; PLRG1 (BioGRID) [PMID 34728620]; PLS3 (BioGRID) [PMID 34728620]; PML (BioGRID) [PMID 34728620]; PNN (BioGRID) [PMID 34728620]; POLDIP3 (BioGRID) [PMID 34728620]; POLR2E (BioGRID) [PMID 34728620]; POP1 (BioGRID) [PMID 34728620]; PPARA (IntAct/BioGRID) [PMID 23455924]; PPAT (BioGRID) [PMID 34728620]; PPDPF (BioGRID) [PMID 34975328]; PPHLN1 (BioGRID) [PMID 34728620]; PPIL4 (BioGRID) [PMID 34728620]; PPM1B (BioGRID) [PMID 34728620]; PPP1CC (BioGRID) [PMID 34728620]; PPP2R1A (BioGRID) [PMID 34728620]; PPP2R2A (BioGRID) [PMID 34728620, 35831314].
PRMT1 interacts with PPP2R5C (BioGRID) [PMID 34728620]; PRDX1 (BioGRID) [PMID 34728620]; PRDX2 (BioGRID) [PMID 34728620]; PRDX4 (BioGRID) [PMID 34728620]; PRKAR1A (BioGRID) [PMID 34728620]; PRKDC (BioGRID) [PMID 34728620]; PRKN (BioGRID) [PMID 35256949, 35509820]; PRMT3 (BioGRID) [PMID 34728620]; PRMT5 (BioGRID/HPRD) [PMID 14583623, 34728620, 35831314]; PRMT8 (IntAct/BioGRID/HPRD) [PMID 16051612, 18320585, 23455924, 25416956, 26186194, 28514442 and 3 more]; PRPF19 (BioGRID) [PMID 34728620]; PRPF31 (BioGRID) [PMID 34728620]; PRPF4 (BioGRID) [PMID 35831314]; PRPF6 (BioGRID) [PMID 34728620]; PRPF8 (BioGRID) [PMID 34728620]; PRPH (BioGRID) [PMID 34728620]; PRPS1 (BioGRID) [PMID 34728620]; PRPSAP1 (BioGRID) [PMID 34728620]; PRPSAP2 (BioGRID) [PMID 34728620]; PRRC2A (BioGRID) [PMID 34728620]; PRRC2B (BioGRID) [PMID 34728620]; PRRC2C (BioGRID) [PMID 34728620]; PSMA2 (BioGRID) [PMID 34619150]; PSMA4 (BioGRID) [PMID 34728620]; PSMA6 (BioGRID) [PMID 34728620].
PRMT1 interacts with PSMB7 (BioGRID) [PMID 35831314]; PSMC2 (BioGRID) [PMID 34728620]; PSMC4 (BioGRID) [PMID 34728620]; PSMC5 (BioGRID) [PMID 34728620, 35831314]; PSMD11 (BioGRID) [PMID 34728620]; PSMD2 (BioGRID) [PMID 34619150, 34728620]; PSMD3 (BioGRID) [PMID 34728620]; PSMD4 (BioGRID) [PMID 34619150, 34728620]; PSPC1 (BioGRID) [PMID 34728620]; PSPH (IntAct) [PMID 17353931]; PTBP1 (BioGRID) [PMID 34728620]; PTBP3 (IntAct) [PMID 22575643]; PTCD3 (BioGRID) [PMID 34728620]; PTCH1 (BioGRID) [PMID 26885983]; PTP4A1 (BioGRID) [PMID 28675297]; PTP4A2 (BioGRID) [PMID 28675297]; PTPN14 (BioGRID) [PMID 34728620]; PTPN7 (BioGRID) [PMID 28675297]; PUM1 (BioGRID) [PMID 29395067]; PURA (BioGRID) [PMID 34728620]; PUS1 (BioGRID) [PMID 34728620]; PYCR3 (BioGRID) [PMID 34728620]; QKI (HPRD) [PMID 12529443]; RAD17 (BioGRID) [PMID 35271311]; RAD50 (BioGRID) [PMID 34728620].
PRMT1 interacts with RAF1 (BioGRID) [PMID 36244648]; RALY (BioGRID) [PMID 34728620]; RAN (BioGRID) [PMID 34728620]; RANBP10 (BioGRID) [PMID 34728620]; RANBP9 (BioGRID) [PMID 34728620]; RARA (BioGRID) [PMID 34728620]; RARS1 (BioGRID) [PMID 34728620]; RB1CC1 (BioGRID) [PMID 34728620]; RBBP7 (BioGRID) [PMID 34728620, 35831314]; RBFOX2 (BioGRID) [PMID 34728620]; RBM10 (BioGRID) [PMID 34728620]; RBM14 (BioGRID) [PMID 34728620]; RBM15 (BioGRID) [PMID 26575292, 34728620]; RBM17 (BioGRID) [PMID 34728620]; RBM28 (BioGRID) [PMID 34728620]; RBM3 (BioGRID) [PMID 33961781]; RBM34 (BioGRID) [PMID 34728620]; RBM39 (BioGRID) [PMID 28302793, 34728620]; RBM45 (IntAct/BioGRID) [PMID 26979993]; RBM5 (BioGRID) [PMID 34728620]; RBMX (BioGRID) [PMID 34728620, 35271311]; RCOR1 (BioGRID) [PMID 35831314]; RECQL4 (BioGRID) [PMID 29229926]; RELA (BioGRID) [PMID 18280497]; RIF1 (IntAct/BioGRID) [PMID 16169070, 34728620].
PRMT1 interacts with RIN3 (IntAct/BioGRID) [PMID 32552912]; RIOK1 (BioGRID) [PMID 34728620]; RIPK1 (IntAct/BioGRID) [PMID 31980649]; RNF17 (BioGRID) [PMID 32460013]; RNF187 (BioGRID) [PMID 23624934]; RNH1 (BioGRID) [PMID 34728620]; RNMT (BioGRID) [PMID 34728620]; RNPS1 (IntAct/BioGRID) [PMID 26496610]; ROCK1 (BioGRID) [PMID 34728620]; RPL10A (BioGRID) [PMID 34728620]; RPL11 (BioGRID) [PMID 34728620]; RPL13 (BioGRID) [PMID 34728620]; RPL13A (BioGRID) [PMID 34728620]; RPL14 (BioGRID) [PMID 34728620]; RPL18 (BioGRID) [PMID 34728620]; RPL24 (BioGRID) [PMID 34619150]; RPL26 (BioGRID) [PMID 34619150]; RPL3 (BioGRID) [PMID 34728620]; RPL37A (BioGRID) [PMID 16879614]; RPL4 (BioGRID) [PMID 34728620]; RPL5 (BioGRID) [PMID 34728620]; RPL6 (BioGRID) [PMID 34728620]; RPL7 (BioGRID) [PMID 34728620]; RPL7A (BioGRID) [PMID 34728620]; RPL8 (BioGRID) [PMID 34728620].
PRMT1 interacts with RPLP0 (BioGRID) [PMID 34728620]; RPN1 (IntAct) [PMID 28877994]; RPP38 (BioGRID) [PMID 34728620]; RPRD1B (IntAct) [PMID 28877994]; RPS14 (BioGRID) [PMID 35831314]; RPS2 (BioGRID) [PMID 34728620]; RPS27A (BioGRID) [PMID 34728620]; RPS29 (BioGRID) [PMID 16879614]; RPS3 (BioGRID) [PMID 34619150, 34728620]; RPS3A (BioGRID) [PMID 34728620, 35831314]; RPS4X (BioGRID) [PMID 34728620]; RPS6 (BioGRID) [PMID 34728620]; RPS6KB2 (BioGRID) [PMID 25324306]; RPS8 (BioGRID) [PMID 34728620]; RPSA (IntAct/BioGRID) [PMID 28877994, 34728620]; RRBP1 (IntAct/BioGRID) [PMID 28877994, 34728620]; RRP1B (BioGRID) [PMID 34728620]; RSPRY1 (IntAct) [PMID 28877994]; RTCB (BioGRID) [PMID 34728620]; RTRAF (BioGRID) [PMID 34728620]; RUFY1 (BioGRID) [PMID 36282215]; RUNX1 (BioGRID) [PMID 22498736]; RUVBL1 (BioGRID) [PMID 34728620, 35831314]; RUVBL2 (BioGRID) [PMID 34728620]; S100A8 (IntAct/BioGRID/HPRD) [PMID 16169070].
PRMT1 interacts with SAFB (IntAct/BioGRID) [PMID 28877994, 34728620]; SAMD3 (IntAct/BioGRID) [PMID 23455924]; SART1 (BioGRID) [PMID 34728620]; SCAF11 (BioGRID) [PMID 34728620]; SCN5A (IntAct) [PMID 23912080]; SCRN1 (BioGRID) [PMID 35831314]; SCYL1 (IntAct/BioGRID) [PMID 32707033]; SDC4 (IntAct) [PMID 28877994]; SEC13 (IntAct) [PMID 28877994]; SEC16A (BioGRID) [PMID 34728620]; SEC23A (IntAct) [PMID 28877994]; SEC23B (IntAct) [PMID 28877994]; SEC24C (IntAct/BioGRID) [PMID 28877994, 34728620]; SEH1L (IntAct) [PMID 28877994]; SEMA7A (IntAct) [PMID 28877994]; SEPHS1 (IntAct) [PMID 28877994]; SEPTIN2 (IntAct) [PMID 28877994]; SEPTIN7 (IntAct) [PMID 28877994]; SERBP1 (IntAct/BioGRID) [PMID 16879614, 24205981, 34728620]; SERPINB12 (BioGRID) [PMID 34728620]; SERPINH1 (IntAct) [PMID 28877994]; SET (IntAct) [PMID 28877994]; SETD1A (IntAct) [PMID 28877994]; SF1 (IntAct) [PMID 28877994]; SF3A1 (BioGRID) [PMID 34728620].
PRMT1 interacts with SF3A3 (BioGRID) [PMID 34728620]; SF3B1 (BioGRID) [PMID 34728620]; SF3B2 (BioGRID) [PMID 34728620]; SF3B3 (BioGRID) [PMID 34728620]; SFPQ (IntAct/BioGRID) [PMID 28877994, 34728620]; SGF29 (IntAct) [PMID 28877994]; SGTA (IntAct) [PMID 28877994]; SH3GL1 (IntAct/BioGRID) [PMID 17891136, 28877994]; SH3KBP1 (IntAct) [PMID 28877994]; SHKBP1 (IntAct) [PMID 28877994]; SHLD1 (IntAct/BioGRID) [PMID 23455924]; SHMT2 (BioGRID) [PMID 22658674, 34728620]; SIPA1L3 (IntAct) [PMID 28877994]; SIRT1 (BioGRID) [PMID 28883095]; SKI (BioGRID) [PMID 34728620]; SKP1 (BioGRID) [PMID 28883095]; SLAIN2 (BioGRID) [PMID 34728620]; SLBP (IntAct) [PMID 28877994]; SLC25A5 (BioGRID) [PMID 34728620]; SLC4A1AP (BioGRID) [PMID 34728620]; SLCO2B1 (HPRD) [PMID 16169070]; SMC2 (BioGRID) [PMID 35831314]; SMC3 (BioGRID) [PMID 34728620]; SMC4 (BioGRID) [PMID 34728620]; SMN1 (IntAct) [PMID 28877994].
PRMT1 interacts with SMN2 (IntAct) [PMID 28877994]; SMTN (IntAct) [PMID 28877994]; SMU1 (BioGRID) [PMID 34728620]; SMURF1 (BioGRID) [PMID 23184937]; SMURF2 (BioGRID) [PMID 26126536]; SND1 (BioGRID) [PMID 34728620]; SNRNP200 (BioGRID) [PMID 34728620]; SNRNP40 (BioGRID) [PMID 37689310]; SNRNP70 (IntAct/BioGRID) [PMID 26344197, 28877994]; SNRPA (BioGRID) [PMID 34728620]; SNRPA1 (BioGRID) [PMID 34728620]; SNRPB (BioGRID) [PMID 34728620, 35831314]; SNRPB2 (BioGRID) [PMID 34728620]; SNRPD1 (BioGRID) [PMID 35831314]; SNRPD2 (BioGRID) [PMID 35831314]; SNRPD3 (BioGRID) [PMID 35831314]; SNRPE (BioGRID) [PMID 35831314]; SNW1 (IntAct/BioGRID) [PMID 28877994, 34728620]; SNX9 (IntAct) [PMID 28877994]; SORBS1 (IntAct) [PMID 28877994]; SORBS2 (IntAct) [PMID 28877994]; SOX15 (IntAct/BioGRID) [PMID 35140242]; SPAG8 (IntAct/BioGRID) [PMID 23455924]; SPEG (IntAct/BioGRID) [PMID 25416956, 32296183]; SPHK1 (IntAct) [PMID 25216046].
PRMT1 interacts with SPIN1 (BioGRID) [PMID 34728620]; SPINDOC (BioGRID) [PMID 34728620]; SPINT1 (IntAct) [PMID 28877994]; SPRR2A (BioGRID) [PMID 34728620]; SPSB1 (IntAct/BioGRID) [PMID 23455924]; SPSB2 (IntAct/BioGRID) [PMID 23455924]; SPTAN1 (IntAct/BioGRID) [PMID 28877994, 34728620, 35831314]; SPTBN1 (IntAct/BioGRID) [PMID 28877994, 34728620]; SPTBN2 (BioGRID) [PMID 34728620]; SQSTM1 (IntAct) [PMID 28877994]; SRBD1 (BioGRID) [PMID 34728620]; SRC (IntAct) [PMID 28877994]; SRRM2 (IntAct) [PMID 28877994]; SRRT (IntAct/BioGRID) [PMID 28877994, 34728620]; SRSF1 (BioGRID) [PMID 16879614]; SSB (BioGRID) [PMID 34728620]; SSR1 (IntAct) [PMID 28877994]; STAT1 (BioGRID/HPRD) [PMID 11257227]; STAT5A (BioGRID) [PMID 18413343]; STAU1 (BioGRID) [PMID 30948266, 34728620]; STK38 (BioGRID) [PMID 34728620]; STK38L (BioGRID) [PMID 34728620]; STOML2 (IntAct) [PMID 28877994]; STON2 (IntAct) [PMID 28877994]; STUB1 (BioGRID) [PMID 29326975].
PRMT1 interacts with SUPT5H (BioGRID/HPRD) [PMID 12718890]; SUZ12 (BioGRID) [PMID 24457600]; SWSAP1 (IntAct) [PMID 31665741]; SYNCRIP (IntAct/BioGRID) [PMID 12183049, 16879614, 23455924, 29395067, 32296183, 34728620]; TAB1 (BioGRID) [PMID 34728620]; TAB2 (BioGRID) [PMID 34728620]; TAB3 (BioGRID) [PMID 34728620]; TAF15 (IntAct/BioGRID) [PMID 12183049, 28514442, 33961781, 34728620]; TAF4 (BioGRID) [PMID 34728620]; TAF6 (BioGRID) [PMID 35831314]; TARDBP (BioGRID) [PMID 34728620]; TASOR (BioGRID) [PMID 34728620]; TASOR2 (BioGRID) [PMID 34728620]; TBX6 (IntAct/BioGRID) [PMID 23455924]; TCP1 (BioGRID) [PMID 34728620]; TDRD3 (BioGRID) [PMID 29395067]; TERF1 (BioGRID) [PMID 19596784]; TERF2 (BioGRID) [PMID 19596784]; TET2 (BioGRID) [PMID 34728620]; TFG (BioGRID) [PMID 34728620]; TGOLN2 (BioGRID) [PMID 35696571]; THOC1 (IntAct/BioGRID) [PMID 26496610]; THRAP3 (BioGRID) [PMID 34728620]; THRB (BioGRID) [PMID 11050077]; TKT (BioGRID) [PMID 34728620].
PRMT1 interacts with TMBIM4 (IntAct) [PMID 17353931]; TMPO (BioGRID) [PMID 34728620]; TNFRSF14 (IntAct) [PMID 17353931]; TNIK (IntAct) [PMID 17353931]; TNIP2 (BioGRID) [PMID 27609421]; TNPO1 (BioGRID) [PMID 35831314]; TNS2 (BioGRID) [PMID 27432908]; TOP1 (BioGRID) [PMID 34728620]; TOPORS (BioGRID) [PMID 16879614]; TP53 (BIND/BioGRID/HPRD) [PMID 15186775, 34728620]; TPI1 (BioGRID) [PMID 34728620]; TPM3 (BioGRID) [PMID 34728620]; TPR (BioGRID) [PMID 34728620]; TRAF3 (BioGRID) [PMID 34745083]; TRAF6 (IntAct) [PMID 17353931]; TRIM21 (BioGRID) [PMID 34728620]; TRIM25 (BioGRID) [PMID 29117863]; TRIM28 (BioGRID) [PMID 34728620]; TRIM48 (BioGRID) [PMID 29186683]; TRIM67 (BioGRID) [PMID 36215168]; TUBA1A (BioGRID/HPRD) [PMID 14583623, 35831314]; TUBA1B (BioGRID) [PMID 34728620, 35831314]; TUBB (BioGRID/HPRD) [PMID 14583623, 16879614, 34728620]; TUBB4B (BioGRID) [PMID 34728620]; TUFM (BioGRID) [PMID 34728620].
PRMT1 interacts with TUSC1 (BioGRID) [PMID 34728620]; TWF1 (BioGRID) [PMID 34728620]; TXNDC5 (BioGRID) [PMID 34728620]; U2AF2 (BioGRID) [PMID 35831314]; U2SURP (BioGRID) [PMID 34728620]; UBA1 (BioGRID) [PMID 34728620]; UBAP2 (BioGRID) [PMID 34728620]; UBAP2L (BioGRID) [PMID 26381755, 29395067, 31114027, 34728620]; UBE2M (BioGRID) [PMID 28581483]; UBE2O (BioGRID) [PMID 36273042]; UBE3A (BioGRID) [PMID 34728620]; UBE4B (BioGRID) [PMID 29326975]; UBR4 (BioGRID) [PMID 34728620]; UFL1 (BioGRID) [PMID 32807901]; UNC93B1 (IntAct/BioGRID) [PMID 30833792]; UPF1 (BioGRID) [PMID 34728620]; USE1 (IntAct) [PMID 19369418]; USF1 (BioGRID) [PMID 17846119, 21653943]; USP10 (BioGRID) [PMID 34728620]; USP11 (BioGRID) [PMID 34728620]; USP15 (BioGRID) [PMID 35831314]; USP7 (BioGRID) [PMID 34619150]; USP9X (BioGRID) [PMID 34728620]; VCAM1 (IntAct) [PMID 22623428]; VCP (BioGRID) [PMID 34728620].
PRMT1 interacts with VHL (IntAct/BioGRID) [PMID 23455924]; VIM (IntAct/BioGRID) [PMID 27173435, 34728620]; VIRMA (BioGRID) [PMID 29507755]; VPS72 (IntAct/BioGRID) [PMID 23455924]; VPS8 (BioGRID) [PMID 35271311]; WDFY3 (IntAct/BioGRID) [PMID 23455924]; WDR1 (BioGRID) [PMID 34728620]; WDR26 (BioGRID) [PMID 34728620]; WDR33 (IntAct/BioGRID/HPRD) [PMID 16169070]; WDR76 (BioGRID) [PMID 27248496]; WDR77 (BioGRID) [PMID 34728620, 35831314]; WDR82 (BioGRID) [PMID 34728620]; WIZ (BioGRID) [PMID 34728620]; WWP2 (BioGRID) [PMID 31048545]; XAB2 (BioGRID) [PMID 34728620]; XPNPEP3 (BioGRID) [PMID 34728620]; XPO1 (HPRD) [PMID 17053781]; XRCC5 (BioGRID) [PMID 34728620]; XRN2 (BioGRID) [PMID 34728620]; YARS1 (BioGRID) [PMID 34728620]; YBX1 (BioGRID) [PMID 34728620]; YBX3 (BioGRID) [PMID 34728620]; YLPM1 (IntAct/BioGRID/HPRD) [PMID 16169070]; YTHDC2 (BioGRID) [PMID 34728620]; YTHDF1 (BioGRID) [PMID 29395067].
PRMT1 interacts with YTHDF2 (BioGRID) [PMID 34728620]; YWHAB (BioGRID) [PMID 34728620]; YWHAE (BioGRID) [PMID 34728620]; YWHAG (BioGRID/HPRD) [PMID 15324660, 34728620]; YWHAH (BioGRID) [PMID 34728620]; YWHAQ (BioGRID) [PMID 34728620]; YWHAZ (BioGRID) [PMID 34728620]; YY1 (BioGRID) [PMID 12704081, 15899857]; ZBTB14 (BioGRID) [PMID 12183049]; ZBTB7B (BioGRID) [PMID 35831314]; ZC3H11A (BioGRID) [PMID 34728620]; ZC3H13 (BioGRID) [PMID 34728620]; ZC3H4 (BioGRID) [PMID 34728620]; ZC3HAV1 (BioGRID) [PMID 34728620]; ZCCHC12 (BioGRID) [PMID 16879614]; ZCCHC3 (BioGRID) [PMID 34728620]; ZDHHC5 (IntAct) [PMID 31402609]; ZFR (BioGRID) [PMID 34728620]; ZMYM5 (IntAct/BioGRID) [PMID 23455924]; ZNF326 (BioGRID) [PMID 34728620]; ZNF451 (IntAct/BioGRID) [PMID 23455924]; ZNF514 (IntAct/BioGRID) [PMID 24981860]; ZNF598 (BioGRID) [PMID 34728620]; ZNRD2 (IntAct/BioGRID) [PMID 17353931]; ZRANB1 (BioGRID) [PMID 35944360].
PRMT1 interacts with ZYX (BioGRID) [PMID 34728620].
PRMT1 is in a complex with C1QBP (CORUM) [PMID 14583623]; CHTOP (CORUM) [PMID 25284789]; ERH (CORUM) [PMID 25284789]; FBL (CORUM) [PMID 14583623]; PRMT5 (CORUM) [PMID 14583623, 25284789]; TUBA1A (CORUM) [PMID 14583623]; TUBB1 (CORUM) [PMID 14583623]; WDR77 (CORUM) [PMID 25284789].